ZNF606 (zinc finger protein 606)
Homo sapiens, ChEA3 tissue library, cervix

Content: genes co-expressed with the factor in samples of this tissue

Co-expressed genes (300):
ZSCAN23, EVC2, DKK3, EHD3, PCDHGB5, MAP10, SGCB, LPAR1, SRPX, MICU3, CYYR1, RAB9B, LHFPL6, LCA5, FNDC4, PKIA, C19orf18, CCDC184, TSPYL5, ZNF287, ZNF491, MMP14, MIMS2, GAS2, ZNF436,
MAGED4, ANTXR2, LRRC66, H2BW2, PCDHGB3, TMX4, MAGEH1, WWTR1, ZNF879, CDH20, PCDHGA11, PCDHGA7, TWSG1, RAB23, SFRP1, PCDHGA4, TCAF1, MAGED4B, HS3ST3A1, NUDT11, SYT1, MMP16, RET, PCDHGC3, MAPK10,
PCDHGB4, LL0XNC01-240C2.1, RNF144A, ZMYND11, SRPX2, ADD1, PCDHGA2, CCDC8, MAGED1, S1PR1, ZNF214, C12orf75, DZIP1, RNF11, MAP6, CCNG2, MYO1D, CNTNAP3P1, BMPR2, TMSB15A, RND3, GPRASP2, TCEAL2, CDH13, PLPP4,
RIN2, TCF7L1, CORO2B, PCDHGB7, NR0B1, PURG, ZNF354C, ZNF502, HFM1, PDPN, NIPAL2, TENM4, GJA1, TPT1, TPST1, PRKG2, TRAM1L1, DEPP1, SERINC1, ATP5PBP5, CTSO, ZNF454, PCDHA3, CYP39A1, CLDN11,
MTCL3, KIF3C, MAP1A, ITM2B, RP11-798K23.5, LL0XNC01-116E7.1, TMEM200A, RFX8, FAM162B, PKIG, PCDHB3, EIF4A2P1, METTL24, GPR161, PCDHGA3, FAM90A11, IL13RA2, SERP2, PTGDR, SMIM43, MSANTD3-TMEFF1, HEPH, WASF3, NDN, PTPN21,
KCND2, EDNRA, FAM131B, STON1, FAM114A1, PCDHA7, LRCH2, SPATA18, PCDHA2, WBP1L, ADH5, OLFML3, UBE2E3, CPXM1, ANGPTL2, VAT1L, PCDHGB2, DCN, RADX, GSTA4, MMP2, PCDHB5, CCIN, LAYN, SEPTIN2,
SLC26A10P, TMEFF1, RP11-703I16.3, ARMCX1, CDO1, PRKAR1A, DKK1, EMILIN1, PRRX1, LOC100421166, CCDC178, GNG8, FAP, PAMR1, KLHL4, RSPO1, PCDHA6, WNT2, PTGFR, KCTD8, SLC40A1, SELENOP, PDGFC, OSBPL8, PCDHGA12,
WT1, ALDH1A1, ZNF853, BRINP1, ZFP28, DOK5, TBC1D3E, SPHKAP, HOXD13, HOXD12, PNMA6A, COL14A1, NRP2, SNX18, BEX4, GPC6, LUM, TRHDE, DNAI3, SALL1, TMEM132D, SPON2, CALD1, CTSK, NOL4,
PDGFRA, PDZRN3, CLIC4, IL17D, JHY, ZNF711, SNX9, LRFN5, MDK, JAM3, RASL12, FMOD, C14orf132, RP11-137N23.1, FOXO1, SOX4, RP11-578F21.10, SCARB2, GTF2IP4, ZMYND12, EEA1, PRDM8, NLGN1, CNN3, RBMXP4,
TCEAL7, ADAM33, TSHZ3, COL24A1, C1S, SERPINF1, CNRIP1, PRXL2A, MXRA8, CEMIP, C1R, PNMA8B, EPS8, PTPRA, AC009237.11, HYDIN2, SLC7A8, HEBP2, TMEM150C, HSPB6, SLC2A10, GNA14, ISLR, PRR16, RNF146,
GSC, POMC, RP11-974F13.1, MAP4K4, DCAF12L2, CRYM, PCDHGA9, ACSS3, CTHRC1, ZNF25, PCDHB6, ABCA6, TMEM35A, AMOT, COL1A2, SMARCE1, LTBP2, SNAP91, TMOD1, HSD17B14, DPP4, CXCL12, PTN, MFGE8, NAP1L3,
THBS2, CSRNP3, MMP3, PCDH18, SERPING1, FAM171A1, CNTN4, SGIP1, UBE2D3P3, MEGF10, NTM, TRPC1, RGS7, KCNK2, GALNT5, KIAA1755, PTPN13, RASL11B, NR2F2, GPR176, RCBTB1, FGF7, PTGES3P1, CLIP3, XG
